# MP_HEMIVERTEBRA

Organism: Mus musculus
Source: MSigDB 2026.2.Mm, Mammalian Phenotype Ontology

a congenital malformation of the spine in which only half of a vertebral body develops

Members (5):
- Lrp6 (low density lipoprotein receptor-related protein 6)
- Meox1 (mesenchyme homeobox 1)
- Npr3 (natriuretic peptide receptor 3)
- Pofut1 (protein O-fucosyltransferase 1)
- Wbp11 (WW domain binding protein 11)

Exact source: MP:0008832
